Organism: Mus musculus
Source: miEAA, GO Annotations indirect mature

microRNAs (23):
mmu-miR-124-3p, mmu-miR-129-5p, mmu-miR-141-3p, mmu-miR-149-5p, mmu-miR-1933-3p, mmu-miR-200a-3p, mmu-miR-216b-5p, mmu-miR-223-3p, mmu-miR-3074-2-3p, mmu-miR-30e-5p, mmu-miR-3100-5p, mmu-miR-324-3p, mmu-miR-340-5p, mmu-miR-3473c, mmu-miR-425-5p, mmu-miR-431-5p, mmu-miR-653-5p, mmu-miR-669e-5p, mmu-miR-677-5p, mmu-miR-692, mmu-miR-706, mmu-miR-883a-5p, mmu-miR-9-5p

microRNA set: head development (GO:0060322)
